Gene list: Spleen neoplasm
Species: Homo sapiens
Database: Enrichr library Rare Diseases GeneRIF Gene Lists
Set type: genes associated with a disease
Resource: https://www.ncbi.nlm.nih.gov/gene/about-generif

Genes (273):
ERP29, SAGE1, FUT1, HMGB1, PPP1R9A, TMSB10, ETV4, CLLU1, MIR146A, TIMD4, HSP90AA1, AKT1, IFNG, PVRIG, JAK2, TRPM8, TSGA13, IL15, DLX5, PIK3CD, MLLT10, THEMIS2, ZNF395, HRAS, NFATC2,
FBXO11, CTLA4, CD38, SLC7A5, NRAS, THBD, STAP2, HAMP, SSTR2, IQSEC1, MIR30B, MIR181B2, BACH2, GCSAM, MLH1, RELA, LTA, STIM1, IL6, KIT, MAPK1, PALLD, TP53, SELP, TCL1A,
CDH1, SRPK1, MS4A3, HSPD1, ANGPTL2, FXYD5, SRC, JAM3, EZH2, NR4A3, KIFC1, CREBBP, SPI1, CD22, KLF2, PRAM1, TNFSF13, SLC3A2, CASP1, FKBP5, TIAM1, ASIC2, ANXA2, FLNC, JAK1,
CD79B, ABCB5, RHOH, LYVE1, ESM1, MTOR, STAT3, CDX2, IL10, CSF1, TTYH2, BRINP1, NR4A1, MEF2C, MYC, MNDA, C1QA, NFKBIE, NFKB1, SYK, MIR335, FOXP3, NFE2, AICDA, IL2,
TBL1XR1, BRD2, GRB2, AIP, MAPK3, FOXP1, VEGFC, CD99, FLI1, FCER2, SERPINA9, NOTCH2, MIR3127, BRCA1, INCA1, UNC93A, CHN2, PTPN11, MIR30A, SH3KBP1, SETD2, CCND3, HNF4A, CCND1, AMOTL1,
BCOR, PIK3CG, ALDH2, CCNA2, TNFSF14, FUT4, ADH1B, BCL3, NKX3-2, PPARG, CD200, TYMS, CLCN4, TERT, ICAM1, SIX1, PPM1D, BCL6, FZD8, TNF, INO80, MDM2, TIGIT, MN1, P2RY8,
PTP4A3, SPINK7, HIF1A, MIR26B, CBFA2T3, MMP13, TNFRSF13C, CD274, TNS4, BCL10, BRAF, NF2, LYN, BRCA2, NES, AKT2, BIRC3, VCAM1, SDC1, MEST, MARS1, IGF1, MME, MALT1, LGALS3BP,
MIR181B1, DEFA1, SOX5, BIRC5, AMFR, USH2A, KRT8, PLA2G4D, MAP2K1, PROM1, KLRK1, LAMC2, CARD9, SDC3, LIPA, ITGB3, PAX5, PSMD10, PTTG1, IDO1, PSMB9, PDPN, PTN, MSH2, ERBB2,
ZMYM2, HSPA1A, MELTF, MIR363, FAT4, ILK, MGAT5, ADGRG1, MUC16, GATA3, IFNB1, NANOG, MAGEA4, MIR20A, ATM, CLEC1B, IRF5, CXCR4, IGFBP1, SCN5A, CSF1R, NKX2-5, FGF2, NOTCH1, HAVCR2,
ZAP70, COX14, LCN2, NT5E, CCKBR, SLC6A6, FOXM1, TRRAP, IGH, ORAI1, IL4I1, PTPRD, CA9, DKK3, SOCS1, CDK6, OSCP1, MMP9, MUC1, CARD8, VEGFA, CD5, MYD88, CD40, BLNK,
KRAS, ABCC10, ABCB1, HPSE, CXCR3, MIR340, TLR4, CUL1, CCN1, TWIST1, IL18, IGF1R, CXCR5, S100A10, LMO2, SIM2, HMGA1, TRPA1, RUNX1, EPCAM, MIR375, PDCD5, PIM1
